Compound: Lu 19005
Species: Homo sapiens
Database: DSigDB
Evidence: ChEMBL activity

Targets (10):
- ATAD5 (ATPase family AAA domain containing 5): Potency 23099.9 nM
- CYP1A2 (cytochrome P450 family 1 subfamily A member 2): AC50 3981.07 nM
- CYP2C19 (cytochrome P450 family 2 subfamily C member 19): Potency 10000.0 nM; AC50 10000.0 nM
- CYP2D6 (cytochrome P450 family 2 subfamily D member 6 (gene/pseudogene)): AC50 125.89 nM; Potency 125.9 nM
- CYP3A4 (cytochrome P450 family 3 subfamily A member 4): AC50 10000.0 nM; Potency 10000.0 nM
- DRD1 (dopamine receptor D1): Potency 12589.3 nM
- MTOR (mechanistic target of rapamycin kinase): Potency 18492.7 nM
- NFKB1 (nuclear factor kappa B subunit 1): Potency 8912.5 nM
- THPO (thrombopoietin): Potency 12589.3 nM
- TP53 (tumor protein p53): Potency 12589.3 nM; Potency 19952.6 nM
